# Orgasmic Disorder

Organism: Homo sapiens
Source: DisGeNET, all sources
Class: Mental or Behavioral Dysfunction

Score 0.3 or more (6):
- CYP2D6 (cytochrome P450 family 2 subfamily D member 6 (gene/pseudogene))
- CYP17A1 (cytochrome P450 family 17 subfamily A member 1)
- GRIA1 (glutamate ionotropic receptor AMPA type subunit 1)
- GRIA3 (glutamate ionotropic receptor AMPA type subunit 3)
- GRIK2 (glutamate ionotropic receptor kainate type subunit 2)
- PRL (prolactin)

UMLS: C0029261
